# nude

Organism: Homo sapiens
Source: Harmonizome dataset GeneRIF Biological Term Annotations
Set type: biological term
Association: gene-biological term associations from literature-supported statements describing functions of genes
Measurement: association by literature curation

Genes (96):
- INSM1 (INSM transcriptional repressor 1)
- B3GNT7 (UDP-GlcNAc:betaGal beta-1,3-N-acetylglucosaminyltransferase 7)
- CDKN2A (cyclin dependent kinase inhibitor 2A)
- EPHA1 (EPH receptor A1)
- MIR520E (microRNA 520e)
- PFN1 (profilin 1)
- MIR132 (microRNA 132)
- RELA (RELA proto-oncogene, NF-kB subunit)
- RAD17 (RAD17 checkpoint clamp loader component)
- CSTP1 (cystatin pseudogene 1)
- EZH2 (enhancer of zeste 2 polycomb repressive complex 2 subunit)
- ALOX15 (arachidonate 15-lipoxygenase)
- NDE1 (nudE neurodevelopment protein 1)
- TSPY1 (testis specific protein Y-linked 1)
- NDEL1 (nudE neurodevelopment protein 1 like 1)
- ITIH1 (inter-alpha-trypsin inhibitor heavy chain 1)
- VEGFA (vascular endothelial growth factor A)
- CXCR4 (C-X-C motif chemokine receptor 4)
- SRC (SRC proto-oncogene, non-receptor tyrosine kinase)
- AMBP (alpha-1-microglobulin/bikunin precursor)
- ALK (ALK receptor tyrosine kinase)
- MDM2 (MDM2 proto-oncogene)
- PDGFB (platelet derived growth factor subunit B)
- AURKC (aurora kinase C)
- SHH (sonic hedgehog signaling molecule)
- CXCL12 (C-X-C motif chemokine ligand 12)
- IL17RA (interleukin 17 receptor A)
- ACTR3B (actin related protein 3B)
- AMIGO2 (adhesion molecule with Ig like domain 2)
- EGFR (epidermal growth factor receptor)
- PLAUR (plasminogen activator, urokinase receptor)
- JAK2 (Janus kinase 2)
- CAV1 (caveolin 1)
- ITIH3 (inter-alpha-trypsin inhibitor heavy chain 3)
- TP53 (tumor protein p53)
- MMP2 (matrix metallopeptidase 2)
- SERPINE2 (serpin family E member 2)
- HGF (hepatocyte growth factor)
- PTEN (phosphatase and tensin homolog)
- TOM1L1 (target of myb1 like 1 membrane trafficking protein)
- TERT (telomerase reverse transcriptase)
- CAMTA1 (calmodulin binding transcription activator 1)
- E2F3 (E2F transcription factor 3)
- TRIO (trio Rho guanine nucleotide exchange factor)
- IL17A (interleukin 17A)
- TM4SF5 (transmembrane 4 L six family member 5)
- S100A4 (S100 calcium binding protein A4)
- CASP3 (caspase 3)
- TRO (trophinin)
- BMP2 (bone morphogenetic protein 2)
- PTP4A3 (protein tyrosine phosphatase 4A3)
- GHR (growth hormone receptor)
- MMP11 (matrix metallopeptidase 11)
- GSK3B (glycogen synthase kinase 3 beta)
- STAT3 (signal transducer and activator of transcription 3)
- SP1 (Sp1 transcription factor)
- CDKN1B (cyclin dependent kinase inhibitor 1B)
- PDE4B (phosphodiesterase 4B)
- OPRM1 (opioid receptor mu 1)
- TNC (tenascin C)
- ENPP2 (ectonucleotide pyrophosphatase/phosphodiesterase 2)
- RALBP1 (ralA binding protein 1)
- AURKA (aurora kinase A)
- MYO6 (myosin VI)
- FLT4 (fms related receptor tyrosine kinase 4)
- LGALS1 (galectin 1)
- MIR125B1 (microRNA 125b-1)
- CTNNB1 (catenin beta 1)
- PIN1 (peptidylprolyl cis/trans isomerase, NIMA-interacting 1)
- MMP9 (matrix metallopeptidase 9)
- TNNI2 (troponin I2, fast skeletal type)
- MIR125B2 (microRNA 125b-2)
- ID1 (inhibitor of DNA binding 1)
- MUC1 (mucin 1, cell surface associated)
- PTPRA (protein tyrosine phosphatase receptor type A)
- TIMP2 (TIMP metallopeptidase inhibitor 2)
- MAPK8 (mitogen-activated protein kinase 8)
- CCL5 (C-C motif chemokine ligand 5)
- PTGES (prostaglandin E synthase)
- ABL1 (ABL proto-oncogene 1, non-receptor tyrosine kinase)
- SP4 (Sp4 transcription factor)
- SP3 (Sp3 transcription factor)
- FHL2 (four and a half LIM domains 2)
- MCM7 (minichromosome maintenance complex component 7)
- IL24 (interleukin 24)
- TIMP3 (TIMP metallopeptidase inhibitor 3)
- ADAM17 (ADAM metallopeptidase domain 17)
- ELN (elastin)
- ERBB2 (erb-b2 receptor tyrosine kinase 2)
- VEGFC (vascular endothelial growth factor C)
- PEBP1 (phosphatidylethanolamine binding protein 1)
- F3 (coagulation factor III, tissue factor)
- MIR342 (microRNA 342)
- IGF1R (insulin like growth factor 1 receptor)
- SSTR1 (somatostatin receptor 1)
- MBD2 (methyl-CpG binding domain protein 2)
